Gene list: polr2f
Species: Homo sapiens
Database: Harmonizome dataset GeneRIF Biological Term Annotations
Description: polymerase (RNA) II (DNA directed) polypeptide F. This gene encodes the sixth largest subunit of RNA polymerase II, the polymerase responsible for synthesizing messenger RNA in eukaryotes. In yeast, this polymerase subunit, in combination with at least two other subunits, forms a structure that stabilizes the transcribing polymerase on the DNA template. Alternative splicing results in multiple transcript variants. [provided by RefSeq, Jul 2014] (NCBI Entrez Gene Database, 5435)
Set type: biological term
Association: gene-biological term associations from literature-supported statements describing functions of genes
Measurement: association by literature curation

Genes (3):
- ATP6V0A1 (ATPase H+ transporting V0 subunit a1)
- POLR2F (RNA polymerase II, I and III subunit F)
- PRNP (prion protein (Kanno blood group))
